Organism: Rattus norvegicus
Source: Gene Ontology annotations
Aspect: biological process
Further genes annotated only to more specific terms: 330
Evidence codes: IBA biological aspect of ancestor; IDA direct assay; IEA electronic annotation; IGI genetic interaction; IMP mutant phenotype; ISO sequence orthology; ISS sequence or structural similarity; TAS traceable author statement

Genes annotated directly (25):
- Bmp4 (bone morphogenetic protein 4): involved in, ISS; ISO
- Brinp1 (BMP/retinoic acid inducible neural specific 1): involved in, IEA
- Brinp2 (BMP/retinoic acid inducible neural specific 2): involved in, IMP PMID:15193423; IEA
- Brinp3 (BMP/retinoic acid inducible neural specific 3): involved in, IMP PMID:15193423; IEA
- Cdkn1a (cyclin-dependent kinase inhibitor 1A): involved in, IEA
- Cebpa (CCAAT/enhancer binding protein alpha): involved in, IEA
- Dsp (desmoplakin): involved in, ISS; IEA; ISO
- Dyrk1a (dual specificity tyrosine phosphorylation regulated kinase 1A): involved in, IMP PMID:27056896
- Gata3 (GATA binding protein 3): acts upstream of or within, ISO | involved in, ISO
- Gmnn (geminin, DNA replication inhibitor): involved in, IBA; IEA; ISO
- Hpgd (15-hydroxyprostaglandin dehydrogenase): involved in, ISS; IEA; ISO
- Mapk12 (mitogen-activated protein kinase 12): involved in, IDA PMID:10438538
- Mfn2 (mitofusin 2): involved in, IMP PMID:25017825
- Nr4a1 (nuclear receptor subfamily 4, group A, member 1): involved in, ISS; ISO
- Nupr1 (nuclear protein 1, transcriptional regulator): acts upstream of or within, ISS | involved in, IBA
- Plaat3 (phospholipase A and acyltransferase 3): involved in, IMP PMID:8290259
- Pten (phosphatase and tensin homolog): involved in, IMP PMID:30783439
- Ptgs2 (prostaglandin-endoperoxide synthase 2): involved in, IGI with RGD:69116 PMID:11756433; IGI with RGD:732911 PMID:11756433
- Rb1 (RB transcriptional corepressor 1): acts upstream of or within, ISO | involved in, IMP (has input UniProtKB:P39949; occurs in cerebral cortex neuron) PMID:24027266; IEA
- Rhob (ras homolog family member B): involved in, ISS; IEA
- Rnf167 (ring finger protein 167): involved in, IBA; IEA; ISO
- Snai1 (snail family transcriptional repressor 1): involved in, TAS PMID:15155580
- Tent5b (terminal nucleotidyltransferase 5B): involved in, ISS; ISO
- Tgfb1 (transforming growth factor, beta 1): involved in, ISS; IEA; ISO
- Znrf4 (zinc and ring finger 4): involved in, IBA

Genes annotated directly: involved in, ISO (12):
Tp53i13, Men1, Suv39h1, Gpr3, Bmp2, Rrp8, Ets1, Ptprk, Nudt6, Sirt1, Alox15b, Mov10l1

Genes annotated directly: involved in, IEA; ISO (7):
Tsc22d2, Rps6ka2, Cdk6, Bmp7, Cdt1, Taf6, Runx3

Genes annotated directly: acts upstream of or within, ISO (6):
- Casp3 (caspase 3)
- Cdkn2a (cyclin-dependent kinase inhibitor 2A)
- Adcyap1 (adenylate cyclase activating polypeptide 1)
- Mir214 (microRNA 214)
- Cdk5 (cyclin-dependent kinase 5)
- Epm2a (EPM2A glucan phosphatase, laforin)

GO term: negative regulation of cell cycle
Any process that stops, prevents or reduces the rate or extent of progression through the cell cycle.
Identifier: GO:0045786
Synonyms: down regulation of progression through cell cycle; down-regulation of progression through cell cycle; downregulation of progression through cell cycle; negative regulation of cell cycle progression; negative regulation of progression through cell cycle
Parent terms: is a negative regulation of cellular process; is a regulation of cell cycle
Regulates: negatively regulates cell cycle
Child terms with annotated genes: negative regulation of cell cycle process (311); negative regulation of cyclin-dependent protein serine/threonine kinase activity (2); negative regulation of mitotic cell cycle (218); negative regulation of meiotic cell cycle (30)
